Organism: Homo sapiens
Source: Harmonizome dataset Achilles Cell Line Gene Essentiality Profiles
Set type: cell line
Association: gene-cell line associations by sensitivity of cell line to gene knockdown
Measurement: relative cell proliferation

Increased fitness (252):
CAP2, IL17RB, IRX5, TNFAIP8, GRK2, P2RY6, ZNF8, SLC26A9, SLC39A12, UBR2, KIF13B, CLNS1A, ADIPOR1, GRIN1, POP1, PPIA, AVIL, SUOX, KDM2A, ZNF207, NSF, SERPINB5, CALCR, PDE1A, YAP1,
LIG3, HIVEP1, CES5A, IGFBP5, MAN2B2, CRP, MIS18BP1, SLC39A4, SULF1, ZNF41, ZFYVE9, METAP2, ANKRD49, PPIL4, BGLAP, TNFSF13B, PRP4K, DUSP22, CXCR3, MC5R, GBA1, IFNK, GNA13, RPS6KA3, RPS6KC1,
TAAR2, NCOA4, CD4, NFIC, MYLIP, COL13A1, MSRA, DCN, XPR1, ZNF267, TRIP4, DNAI7, TCF4, MELK, SHOX, HSP90B1, ZBTB16, SORBS1, GPR78, DCLRE1C, ZNF426, C14orf39, EMP2, ATIC, OR3A2,
ERP29, NDUFA1, TESMIN, LYRM2, NODAL, SULT1C2, AHR, NFATC2, ETFDH, MSL2, UBE2H, CIITA, CDK4, ADCY3, EIF2B5, MAP4K2, MMP27, PEX3, LPAR2, EPHA4, GRB2, PSMB5, BRSK2, TLE1, FOXC1,
CAPN9, MFAP1, NOTCH1, SRP9, HLA-DPA1, ARL2-SNX15, G2E3, H2AB2, ADH1B, POLN, LAMP2, IL17A, GTSE1, BMAL1, ARHGAP39, IRX6, MAP3K2, OSR2, HSPA1A, KCNK4, NPEPPS, CPM, DLX3, AK8, ZFX,
FRMPD2, HNRNPU, INPP5A, EMX1, EN2, TMEM130, GALK2, COPS5, KRT12, GRK1, TRIM49, ZFYVE16, FCGR1A, MAPKAPK5, PDE6C, PFN1, PRKAA1, ATP6V0A4, MTRR, TGFBR1, CSGALNACT1, GZMM, GTF3A, EZR, CASP8AP2,
ZNF587, FPR3, ZNF430, PRDM4, HSD11B2, LAMB3, H2AC13, PI4KA, PCDHB10, FYN, SMAD9, NFX1, MBNL1, ZNF146, PPP1R12A, PDF, ATP2B1, NUP214, SPPL2A, TRAPPC8, PPP1R9A, FAS, TIPE2, STK32A, CNP,
ERP44, AKT1, ST6GALNAC2, MMP2, IPMK, OCM, RANBP9, SLC36A2, NTRK3, FAF1, SLC15A2, PPP1R7, MUCL3, UMODL1, GRIA4, NRBP1, QARS, GJA4, STRN3, ZNF436, AKAP9, ZNF681, FZD3, SV2B, CHEK2P2,
TBXT, POC1B-GALNT4, ZNF93, PLA2R1, ARHGAP17, ARG1, HTT, ATPAF2, BTF3, NPTXR, HPR, LUC7L2, RAX2, BCL2L2, SRGAP3, NDUFAB1, THRAP3, GAP43, XYLB, CHUK, OR7E91P, GRM8, MDH1B, TRIP10, ALG1L2,
GPX1, MAN1A2, ABCB5, H4C9, ELAVL2, ZNF621, AAK1, CDC25B, SALL1, CBR3, BTF3P11, CHFR, INTS3, ZMAT2, ZNF143, GALNT4, KISS1, PIK3R2, ZNF773, IRAG2, ZBTB22, CDK10, COX6A1, AMD1, HIF1A,
ICOS, SGK1

Decreased fitness (291):
ACOT2, ACOT4, RYR2, RNPEP, FBH1, NES, SORCS2, HOXA4, TNFSF11, UGT1A7, CLEC7A, CDH7, CYP51A1, SPINK6, TNNC2, RNF24, ZNF222, ANXA4, GMPR, DHX38, TMEM33, BRD2, GLT8D1, OXCT2, FURIN,
MATN3, RAP2C, GALNT7, HDAC8, MUL1, PHLPP1, PPP1R3F, KCNJ9, ZNF513, ACTR6, FBXL5, RNF212, ITGA9, GPM6B, RAB17, HLA-DRB4, ISL1, STX5, MXI1, OR3A1, SLC7A10, L3MBTL1, BAG4, RAD9A, OR6B3,
TMC7, NRTN, UGT1A3, PPT2, TARDBP, SGPL1, HLX, SPI1, PCDHB4, POP7, SLC2A1, SEC22C, GSDME, OSGEP, PLPP1, EEF1D, ZNF248, MAN2A1, RAB15, PNLIPRP1, CBLL2, DNAH5, PRR15L, RBM15, HYLS1,
ZNF32, RASGEF1C, PCDH17, PRDM7, NCOR1, AGAP2, ABCC8, OR51F2, HLA-DRB6, KRT4, EHMT1, ITGA6, CHRFAM7A, IDH1, HNRNPAB, CCR1, OR1N2, MGAT3, LBP, USP32, DRD2, OR51V1, RB1, PLPP4, TRAIP,
SORD, BLOC1S1-RDH5, ADAM23, MTCH2, IRF8, GNG7, GPA33, DDAH1, NQO2, YWHAB, KRT18, PURA, DSG4, HAS1, SYT13, AP3B1, MYB, NRL, ZNF227, ACTC1, BLOC1S1, ENPP5, OR2G3, ADRB3, POM121,
UGT1A5, MEX3C, RNH1, GCH1, CUTC, PDE7B, ZNF860, BARHL1, ZNF835, DEGS1, HSPA2, KIR2DL2, KNG1, S100A13, PCSK4, SRSF8, GADD45G, MLLT1, PLEKHG1, FGF8, ALG1L1P, NPRL2, KRT17, TRPM5, RWDD2A,
ZNF599, SCGB1A1, ZNF124, AQP12A, GPRC5C, RTP1, KAT2B, WFDC10B, PPP1R8, ADAMTSL4, ZBTB3, IL22, GPR19, OR1B1, GHSR, UNC5C, UBL3, PARP8, CST3, THADA, MMD2, SYT10, GPR151, PSAP, LOC652119,
SLC16A9, ZNF382, PGRMC2, TSLP, MPG, ZNF195, GJA3, AIRE, JMJD1C, MAP7D1, ULBP3, LTBP4, SATL1, ACRBP, PCDH11Y, OR2L13, SIAE, ZNF595, SCN2A, CWC15, MYL12A, STRN4, RNPS1, GSTP1, LPAR4,
GGT1, ZNF672, ZMIZ1, TNFRSF19, CARM1, CX3CR1, UCK1, FLCN, MAN2A2, HOXA9, MRGPRD, AFF1, RAB5B, HCN3, SCRT1, TGFA, PDE12, OPN1LW, OVCA2, ABR, ST8SIA2, TFPI, FKBP9, TRAT1, S100A10,
MID1, CDC37, ABCB11, NLRP3, KHSRP, TRIM17, JOSD1, TNFRSF17, NUB1, NGB, MYL4, PEG3, ADCY2, CYB561, OR7C2, TFCP2L1, IVD, CLCA2, WTAP, CLCA1, TADA3, HES4, ASAH2, PRPH2, RAD17,
GUCA1A, STX19, IRF2BP2, CBS, RNF145, LRP6, DLL3, PPTC7, MFNG, MICA, UBE3A, TCEA3, STX1B, TPCN2, SCAF11, RNASE6, CBFB, ZNF624, VANGL1, BMP6, HK3, ST7, SLC5A3, SOS1, MRRF,
NHLH2, RARS1, ALG8, MFHAS1, XBP1, BIRC8, ZNF497, RHO, LTBR, ABCC11, LAD1, CIB4, CYB5A, TRIM23, GGT3P, WNT9B

Gene list: OCIAML2
Human acute myeloid leukemia cell line; established from the peripheral blood of a 65-year-old man with acute myeloid leukemia. (BRENDA Tissue and Enzyme Source Ontology, BTO_0004619)
